# TG(20:4(5Z,8Z,11Z,14Z)/22:6(4Z,7Z,10Z,13Z,16Z,19Z)/22:2(13Z,16Z))

Organism: Homo sapiens
Source: Harmonizome dataset HMDB Metabolites of Enzymes
Set type: metabolite
Association: protein-metabolite associations by manual literature curation
Measurement: association by literature curation

Genes (34):
PNLIP, LIPG, MGLL, CD36, PNLIPRP1, CPT2, DGAT1, DGAT2, LPL, APOB, PNLIPRP2, LIPA, PLB1, SLC27A1, LIPF, MTTP, P4HB, APOA4, CEL, CPT1B, MOGAT1, PNPLA3, CPT1A, CETP, LIPE,
APOA5, APOE, MOGAT3, PNPLA4, CES1, LIPC, APOA1, APOC3, MOGAT2

Link: http://www.hmdb.ca/metabolites/HMDB54321
